# KDM2B 26808549 Chip-Seq SUP-B15 Human

Organism: Homo sapiens
Source: Enrichr library ChEA 2022
Set type: target genes near binding peaks of a transcription factor in ChIP experiments
Resource: https://maayanlab.cloud/chea3/

Genes (1666):
TRAF1, HEXIM1, VASH2, ADCY7, SP7, CPT1A, PKNOX1, TRAF3IP3, UNC45B, YBX1, NPR1, ABHD3, CHMP6, ZC3H12A, KLHL14, SORBS3, SLC25A29, FGFR1, RASGRP1, FAM43A, IMPACT, SMAGP, SNTA1, EHD4, CD300A,
SUSD2, SRRM1, PWWP2B, CUX1, USP20, ADAM19, GLCE, PCDH12, SPIB, PRELID1, SLA, LMNA, HIC1, DUSP6, SPRY4, TMC6, CYP2W1, GNA12, RNF2, EFCAB7, TIPE1, SLC38A1, PGS1, WBP4, ID3,
NGFR, SEC22B, FGF19, TALDO1, AHRR, HOOK2, SLC6A9, TLX1, SFMBT1, PLEKHA2, FOXO1, KSR2, ZNF623, VPS36, ARRDC2, ATXN2, EPHA2, NADK, FTH1, MARCKSL1, ZFHX3, JUP, LFNG, SOX12, PARD3,
NFYC, GPX6, P2RY11, ZNF423, MLLT6, UPK3A, SH2B3, TRAPPC9, RBM38, HNRNPAB, ARHGEF2, ZNF48, BAZ1A, FLNC, SNAI3, RUNX1, ESYT2, VEGFA, CD81, PFN3, TOB1, NXPH3, IDH3A, NRARP, INPPL1,
ATOH8, TUBB2A, ZNF574, PTGES, IL17C, KLHL21, NME2, WNT10A, CDK6, UBE2W, ZRANB1, CBFB, PIF1, MAF, ZNF318, PLAU, PAEP, SLC23A2, ITPKB, SHISA2, EVI5, EPB41, KLF10, GRID2IP, UBC,
GDPD5, PLEKHF1, SIRT7, CDT1, SDC2, DEDD2, JUND, CMIP, PDE7A, CHD1, STK11, GJA3, CTR9, FOXD2, CLDN9, MYO1C, IMPDH1, ALOXE3, OTUD3, IER5L, CPZ, FBRSL1, KCNK9, ATAD3A, NEUROG2,
HCST, RGMB, LARP4B, TYSND1, OSTM1, UBE2D3, SAMD8, MYADM, MSX1, ARIH1, OLFML2A, RGS9, PDXK, PSTPIP1, SLC3A2, MED13L, STX1A, XPR1, MRPS23, PDIK1L, LEF1, TUBB3, LMO4, KANK2, ANKRD13A,
TTYH3, ZNF778, ZFPM1, PDE9A, FEM1B, CHKA, SLC43A3, MCFD2, CRYAA, CNFN, CHST12, EFNA3, E2F1, POLR2A, ST3GAL2, SQSTM1, PCGF2, MUC1, NFAM1, SOCS3, MYH10, PPA1, PFKFB3, TMEM134, RAI1,
ADRB1, GPR20, MYH9, SMARCD3, EFNB2, P2RX2, PPP3CA, CNN2, HDAC7, CASZ1, DOCK7, SMAD7, GRK5, SLC25A28, TCIRG1, ESAM, LTBP3, RRM2B, DLX2, FNBP1L, CDON, NEK5, CROCC, EML1, CORO2B,
PAX5, SPTBN2, CMTM7, TMEM102, HLX, HRH3, DNAJB6, PMF1, FSTL3, GLIS2, OAS2, TECR, KCNC4, DUSP10, ADARB2, CALM1, SOX18, SCUBE1, MSI2, PTPRCAP, WASF2, DYRK1A, RPS8, FGF9, MEX3A,
GPRC5C, TMEM181, FBXO6, LRRC14, RASSF5, FOXP4, PRR5, ARHGEF17, DNAJC22, TK2, LIMS1, SLC9A3, HOXB8, TOR3A, VEZF1, OTUB1, PHF10, EPHB3, CAMK2D, LNPEP, CHST3, TFF3, BCL2, MAPK11, MAD2L2,
POFUT4, ATP6V1G2, SLIT1, BCR, VIM, TMEM54, MIB2, SMAD6, RSPH1, TRMU, ZNF672, AMIGO1, ANKRD33B, PGM2L1, KPNA3, MAFA, CSGALNACT2, SPPL2B, PPTC7, TNFRSF4, RAB13, IRF5, MAP3K6, BTG2, CPEB2,
APLP2, LTBP4, PITPNA, QKI, ZDHHC14, PTTG2, HRK, GPN2, FIBP, TESC, ZNF436, STK24, CDCA4, HIVEP1, YY1, STK40, CACNB2, IRF1, EGR2, AHNAK, ST6GALNAC6, SH3BP2, PRKD3, PIM3, ZNF878,
NHERF1, TXLNA, MMP14, KDSR, DYRK2, SPSB2, CEBPG, TCF3, DPYD, MFAP2, CBFA2T3, NFIB, BEST3, NLRP12, GNA15, NTNG1, VAMP1, TAF12, HLCS, DMWD, DVL1, LRRK1, ARHGAP23, GPIHBP1, NOTO,
RALB, BMP4, RCOR3, ZFP36L2, PTGER2, AP3M2, DDI2, LRP8, TBC1D8, CLOCK, BANK1, GRK6, DLX1, LIME1, MDK, CLRN3, SACK1A, ARID5A, HSP90AA1, CEP68, MUC5B, KCNK12, RARA, PLXND1, DOCK9,
GSG1, LY6E, PARP10, CHD9, TNRC6C, PGD, ATP4B, LHX4, CHST15, NINJ2, AGAP1, KCNH8, MUC4, PIK3CD, SHANK3, MOV10, PCDHGC5, RAB27A, RCOR1, VGLL4, MKNK2, ZNF487, B3GNT2, BCORL1, F2RL3,
CSRNP2, REM2, CNIH2, RRAGC, KLHDC4, ASF1A, ANKLE1, PTDSS2, NKD2, TSC22D4, RASSF8, LAPTM5, TMEM156, GDE1, IRF2BP2, DCLRE1B, TNK2, POU3F3, KCNK3, SLC30A1, SULF2, NRP1, SCAMP4, TXNDC11, ZNF395,
FCGRT, FBXL8, CABP7, BAD, RAVER2, KDM5B, GPR84, PHLDA1, YPEL5, GEMIN7, LMO2, FKBP5, KLHDC1, ZEB2, SOCS2, WNK1, BCL9L, PTGES3, SMCHD1, SH2D6, KDM2B, CARNS1, RASSF7, GRB7, MBTPS1,
AXIN2, RNF19A, RABAC1, ROGDI, CIITA, ACSF3, TLL2, AFAP1L2, NOTCH1, SLK, RARG, TPCN1, ACBD6, BCL2L11, LIMD1, KLF9, RNF44, CORO6, NR1D1, VCL, PPM1J, VPS18, RBM44, SECTM1, PRRT4,
SAMD10, EDARADD, PTCH1, CTDSP2, CPSF6, CCDC88C, RAC2, TGFBR3, GDI2, AMZ1, KSR1, PTPRG, MMP17, SARDH, CDK2AP1, PLEKHJ1, ELFN2, GNG8, ITPRIPL1, CDC42EP4, RBM17, CD59, ASB13, LNX2, DGKZ,
CYP2R1, EFEMP2, PDE4DIP, KBTBD11, IL17RC, TCP10L, ZNF670, GLRX5, PTP4A1, IGLL1, PYGM, LZTS1, SLC41A3, ANXA2, ANKRD29, UFSP1, SLC17A9, SHOC2, NTN3, PHYH, C1QTNF6, RGL1, FUT7, CLDND2, SH3BP5,
SLC2A4RG, MIDN, PIP5K1C, TRNP1, NUAK2, PLEKHA6, PTP4A3, ADORA3, ARID3A, AMH, ZDHHC18, CXXC5, ATL1, HS6ST1, LDB3, RAC3, UNC93B1, SKI, SEMA4C, DDX17, HES3, SAAL1, SDHC, ZNF860, GJC1,
SVIL, ELK4, GRB2, MBP, PITPNM2, CYB561, MGAT1, ESYT1, ITGA3, F11R, SEMA4D, GALNT2, IL6R, NR2F1, CPVL, ECE1, HTR7, EIF4EBP2, LY6H, TMEM9, CYGB, ZNF439, SYNGR1, CHIC2, CBX2,
MAZ, NR4A1, NOTCH2, SLC8A3, CNN3, SPON2, FDFT1, STK25, PHLDB1, ZNF704, EPHA7, RNF19B, GNAS, NME3, FZD7, FCGR3A, AZIN1, FOXO3, BACH2, ZNF771, B3GALNT2, CTNNBIP1, HSPG2, DENND3, LUZP1,
UBE2Q2, CHST13, USP43, RAB26, RHOF, B3GNT7, CCDC85B, PTGR1, PRAM1, COMTD1, GRAMD4, HPSE2, KDM6B, RTN4RL2, DAD1, PALM, CYTH4, SOS2, TESK2, LASP1, PLD6, IFIT5, TMC8, ARL8A, GRID1,
STAU2, KRTCAP2, PRR7, ZNF18, LBH, MYO1D, GFRA4, COTL1, SOX4, CD7, VASP, PPARA, SLC2A1, HIVEP2, PDLIM1, DUSP4, SCCPDH, TMIE, CGRRF1, ANKRD13D, BHLHE41, ACY3, AVL9, ARHGEF11, TMEM59L,
FBXL22, PTPRA, CNST, ACD, ABLIM1, GPR68, HTRA3, NXF1, FLT4, EFNA4, INF2, TUBGCP5, MAFK, BCL7A, TMEM132A, ARL6IP4, PITRM1, OGFR, OR1D5, KIAA0513, SPATS2L, NFATC3, NFIC, EGR3, RASGRF1,
UTRN, PTPRE, ZFP64, PDGFB, ITGB5, CLCF1, DLL4, ISL2, STK4, LIX1L, ALX3, DDX51, PEX10, ARSB, BCL3, SKIL, ADAM11, SUPT3H, SPSB1, COG1, SMUG1, TSSC4, SCT, TNPO1, CDKL1,
PSAP, VWA1, CHD1L, UCHL1, NOC2L, VWCE, HGSNAT, INTS10, PTMA, TAF8, KIF26B, LMNB1, FLYWCH1, ICOSLG, PLEKHG1, AKT3, GLS, ZNF692, CRIP1, TMED2, SCYL1, URGCP, RAB37, MGMT, GALNT9,
NELL2, IRX5, SFMBT2, TFAP2E, ADM, ARID2, MAPKAPK2, RAB1B, ROR1, ALCAM, NTN1, ROCK2, GUCY2D, BDH1, FOXP1, YPEL2, ARHGEF7, MAFG, SPRY1, ZHX2, CCND1, CHPT1, SMARCA4, USP7, ANK1,
KCNQ4, IL21R, LAT2, IFNGR2, BIN2, EHBP1L1, SFN, APP, DNAJB12, PAOX, AGTRAP, CSK, HNRNPR, PLEKHH3, BCL11A, CYTH2, SCML4, PHLPP2, PRR3, DCAKD, CLIP2, CLCN4, IVNS1ABP, ARHGAP31, TGFB1,
SPTAN1, CSRP2, CEMP1, ZIC2, DOT1L, COL9A2, DAB2IP, EBF4, FRG2, OPALIN, TSPAN9, ARHGDIA, PRPF40B, USP46, NEURL1B, ADIPOR1, SYT3, CHD4, VAPA, HS3ST3B1, DLK1, SFXN5, ATP13A2, LBR, CCDC54,
HYOU1, AK5, GALNT6, HERC3, KAZALD1, HIPK3, TGIF2, NUP98, NUDT14, ADIPOQ, NTNG2, PABPC4, GSDMD, YWHAQ, NINJ1, SNED1, SMO, CHAC1, LYL1, CRTC1, PAQR4, AHDC1, ONECUT2, TBC1D10C, ABLIM2,
PRDM2, PRCD, ADD1, HOXD12, FOXM1, LYPLA2, EFNA5, ETV5, SMARCA2, TAC4, SEH1L, TBC1D22A, WBP1, NPBWR2, NAA20, PRKCB, CCND2, HMGA2, ATF4, PHC2, ALKBH5, KCNK10, SLC45A3, BIK, E2F2,
HPN, TP53BP2, TMC2, SORT1, HAS3, PUSL1, DDIT4, CDKN2C, USP24, ZC3H12D, MPRIP, NRF1, SPAG6, CCDC97, TNFRSF14, LHX2, GSN, CRELD2, SEMA3B, FLT1, SBF2, KLHDC9, SH3GL1, FZD8, POLR2H,
ZMIZ1, NTSR1, PEX16, ARID1A, TNFRSF11A, TNFRSF13C, PLCH2, CSRNP1, ZC3H3, TDRKH, TAGAP, SLC25A22, SOCS1, ZFP36, GNG12, RREB1, ZNF213, CDH5, ZFYVE9, ABTB2, CCDC24, CAP1, NUMBL, ANKRD16, SLC35C1,
ASCL2, NR5A2, SAT2, MAST3, TPRG1L, HMGA1, KCTD15, ACTG1, SLC8A1, PLCD3, HOXB9, CCDC6, TTC13, CCNJ, EMP3, WDFY4, CRTC2, ATP6V0A1, ISLR2, AGBL5, RNF213, PSMB4, DDX59, GFI1, PRRT2,
USF2, SH3TC1, IQSEC1, ID2, SERPINE1, CRIP2, TNFRSF18, SH2B2, SORL1, ICMT, GPR78, WIPI2, INPP5A, SLC5A3, UBE2T, PPP2R5C, TRIM7, GPR161, ZNRF1, SLURP1, NOTUM, METTL1, SMYD2, AURKAIP1, SPEN,
NRN1, BBC3, TCF7L2, CDK18, PLEKHA5, CD244, DDX24, WNT11, NSD1, AFG2B, MCAM, GPR137C, SLC16A3, CSNK1G2, SAE1, PRMT7, GRIN1, PXDN, STARD7, CCDC9, FOSL2, DNAJC6, RCC2, PTPRJ, HDAC1,
NFIX, FAM89B, IER2, CABLES1, MYO7A, LSM4, SHMT2, BEND3, MAP4K5, CRMP1, GNB5, PAG1, PPP1R3E, MYO5A, SPATA12, CDK5R1, IMP3, NENF, PNPLA7, PTK2, FOXD4L4, LIN54, IKBKE, CDK17, RNPEP,
SLBP, HES2, NFKBID, LRRC8D, SIAH1, CHST11, CALCOCO1, SLC1A4, STK35, GAD2, ESCO1, ZNF703, CSF1, CAPN2, RCOR2, PRR15, SGMS1, UCK2, HOXC8, SAMD13, TET3, GTPBP3, ING1, POU4F1, VWA5B2,
TNRC18, DUSP15, N4BP3, TMEM117, MGAT5B, CELSR1, SLC37A1, SLC1A5, MAN1C1, LAIR1, CDH24, RTN3, TMEM209, TRIM8, CARHSP1, PRKD2, PARVG, MLXIP, GPX4, HOXB7, KIF21B, ATP11A, RGS16, PPP4C, RPL28,
MAP7D1, ANTXR1, GPR157, SSBP3, LPIN1, TM7SF3, PLCB2, SAMD11, TMEM121, NMT2, ZNF750, MDGA1, CRY1, KCNN1, MSGN1, IRS2, KIFC2, SPNS2, TIMP2, MNT, AAAS, SLC27A3, CDC34, ZSCAN12, ADAMTS8,
MACROD1, NTHL1, BRD1, RERE, FAM163B, PYGL, MAGI3, ZBED5, GRAMD1A, CAMTA1, RELT, HAGH, LRTM2, ADCY3, KLF12, SRC, MICAL3, MIOX, PDE4A, HNRNPA1L2, SHANK1, TERT, CNOT12, CACNA1C, LIN7B,
OSBPL1A, SIPA1, WNT9A, SLC9A1, CBX8, CPXM1, WDR1, GPBP1L1, LCOR, KLF16, B4GALNT4, ALOX5, HES1, ZBTB48, PCOLCE, CLSTN1, SDK2, NRP2, HIP1R, TGFB2, SSBP4, TJP2, POMC, TNFRSF1B, NOG,
CH25H, KLF2, ZFYVE28, TNPO2, CD55, IARS2, ZMYND11, FGR, RSF1, RD3, DLGAP4, MAP3K1, TFAP4, SAMD1, MED13, PIK3C2A, MTR, R3HCC1, TACC1, AGAP3, TRAF5, STIM2, NRGN, RALGPS2, CIRBP,
TBC1D14, PDP2, ARVCF, SP9, AHCYL1, VPS37C, NFATC1, GLI4, HMX3, RGS12, CDK9, FOXC1, ALDOA, PHOSPHO1, SPOCK2, SLC39A8, LRFN4, ADARB1, MAP2K3, HES7, GJB2, GP1BB, VGF, ULK4, BCL6,
GPR132, PABPN1L, CBX7, RNF166, SBF1, NR4A2, TSPAN4, TRAPPC10, CHD7, LDLRAP1, ZNF786, DENND5B, ST3GAL5, RRAS, LTA, PANX1, DIP2C, GOLGA8B, LRP6, SLC12A7, PLCG1, GLTPD2, HMOX1, TMEM63A, PRDM11,
TBCD, MCM2, MAP4K4, RGS10, SIAH2, TGIF1, SF3B5, SAMHD1, ZC3H12C, ANKRD9, ZBTB4, METRNL, DENND4B, PNPLA2, GLUL, S1PR2, SLC39A1, PFKP, IL15RA, LIN9, SSTR2, WHAMM, VPS37B, ADAM10, NSL1,
ETV3, MXD3, AK1, OCEL1, MEGF11, NOL3, FBRS, PPP1R9B, ZNF646, SLC6A7, NRXN2, CBR3, ASAP1, SAP30BP, FLNA, HSPB1, BARX1, FGFBP3, SCARF1, PGM1, RELA, TBC1D16, RASA3, PARP1, NUP210,
CCNT2, CYS1, TBKBP1, RBM15, CBX4, RPL27A, TIMM17A, GNAQ, GNA11, CCND3, RAB24, HSPA1B, JARID2, FOSB, B4GALT2, APOLD1, RORC, LONRF1, SRP14, ZNF229, ABR, RUNX3, GUK1, HIP1, MGAT4B,
NR4A3, TRIB1, GRHL2, MAML3, PLXNC1, ANTXRL, SEMA7A, NDUFB9, PMEPA1, EGFL7, MADCAM1, TNFAIP3, TRIM55, PRDM8, TFEB, PACS1, RND1, LMAN2, ST6GALNAC2, FAM53B, PLEKHN1, ITM2C, EPPK1, UBASH3B, BMF,
TLE2, DGKH, GPR137, HP1BP3, RAB20, ACSS2, PKD2, ZCCHC2, MAPK8IP3, EPAS1, SUSD4, HAAO, WIPF1, LRRC4, PLEKHO1, BRD2, RTN4, CD34, ARHGAP21, GPR146, PLK3, TOB2, ACOT11, HMGN2, PFKL,
BAHCC1, PSD2, TYRO3, MCAT, RILP, CTCF, PPM1F, JSRP1, SET, URB2, ZSCAN10, DOK3, SLCO2B1, CCR10, MAP1A, TLCD1, LGR6, TCP11L1, ARID3B, DBNDD1, TRIM2, ASGR2, PTPN18, GATAD2B, DGUOK,
MTX1, PTH1R, LSM7, LLGL1, CDX2, KLF13, TARBP1, KLC1, ERCC1, FLI1, CDC42EP1, RNF152, GATA5, SLC19A1, ITPKA, WDR38, AGPAT3, PIGS, ATG4B, RNPEPL1, SEC61A1, RCN1, TRIM11, CTSZ, PPP2R5B,
EFNA1, GLRX3, RIPK1, CAMTA2, MARVELD1, RCN2, ATE1, DNMT3B, KPTN, PLXNA2, SMARCD2, PPFIA1, YWHAZ, TBCC, PDGFA, SNX33, BHLHE40, NUDT8, PRKACA, ZBTB7B, GPBP1, REPIN1, GRHL3, TMEM92, ARRB1,
ATP1A1, NPC1, ITGA4, PROM1, PHLDA3, GIT1, ACBD3, HRH2, UBASH3A, SLC38A12, CDKN1B, FSCN1, NR3C1, KLHL23, ATF1, MORN1, PAQR7, DPYSL2, REEP2, JAG2, RASGRP2, CSPG4, SLC4A7, TSPAN14, CHST2,
PRKCE, TNFRSF1A, EFHD2, HOXC9, POLR2E, S1PR1, PITPNC1, WDR4, PIK3IP1, REV1, ARPC5L, ETV2, RALGDS, TLE6, UHRF1, RABEP2, MYO18A, NAB2, RASSF2, USF1, SUN1, ATP2B4, DAGLB, MMP15, MYOM2,
STOML1, ETV6, BIN1, SPAG1, MX1, GADD45B, GAS6, SLC41A1, FRAT1, SERTAD1, ENG, TBX21, KHDRBS3, PRICKLE4, CD9, EGLN1, LHX9, OTUD1, PUS1, H6PD, WNT7B, STX3, ZNF696, CCNO, BRI3BP,
UBTF, RAI14, EGR1, NPL, NDRG4, ATP8B2, DNAH14, LARP1, ARL6IP1, LRRC43, HCN2, PCGF5, NAGS, ARHGAP18, RPL36, MXI1, USP1, OSR2, FOXH1, DCAF6, PIK3C2B, SERINC5, RPS6KA4, MEGF6, EEF2K,
KDM4B, CRISPLD2, PPP1R15B, MRPL20, TMCC2, FOSL1, BCL9, FBXL17, BBX, LGR5, TMOD3, CLN5, GALK1, CORO1C, CSRP1, SNX22, SUN2, ACADM, GABRD, BCOR, PLXNB2, JUN, NRG3, SIX3, ATXN7,
PITPNM1, HHAT, DSTYK, EMID1, SLC35D1, ENAH, DHRS3, ST8SIA6, ASAP2, UBE3A, DTX1, BTBD6, CTDSP1, FUCA2, POGK, IL32, ELF2, WDR86, ONECUT3, DAZAP1, ITGB2, LRRC37A, HSPH1, TRABD, SOCS7,
IFFO2, SOST, ELFN1, SUPT7L, LTC4S, PTPN14, ITPK1, SPRED1, RXRG, WNT5B, RRAS2, BAHD1, ZNF695, UBE2V1, DDHD1, CCR6, PLEC, MYEOV, ATAD2B, CASKIN2, IL2RA, MAP1LC3B2, FILIP1L, USP3, PRR14,
TBXA2R, KCNN3, HLA-E, PACSIN3, CAMKK1, SIK1, RAP1GAP2, TMEM106A, LETM1, ZNHIT1, SHF, ST6GALNAC3, C1QTNF4, ISG15, ACBD5, DRC4, LDHA, NKAIN1, TAF5, SEMA6C, FIBCD1, SLC26A6, SATB1, RPS3, KDM1A,
LRRC32, CTTN, OAZ1, NELL1, DYRK3, ROPN1, NFKB2, PPIAL4D, ARMC5, CAMKK2, TAGLN2, AHCTF1, USP31, SOX17, INTS1, MRPL55, PCDH8, STIP1, HRC, NCOR2, CITED2, TMEM231, AGRN, USP6NL, COXFA4L2,
STMN1, IER5, PLXNA1, POU2F2, HHEX, ULK1, BTBD1, TNFAIP2, CRYBG3, RNF187, JUNB, ADHFE1, PLXDC1, KLHL20, GMPR, TM7SF2, CXCR4, CPEB3, PTPRF, DYRK1B, GADD45A, CITED4, CACNB3, EXD3, SLC22A12,
CAT, CACHD1, LIMD2, CD276, ZC3H18, TTLL2, ABCB10, JAK1, RAPGEF3, ZNF219, IRF4, NFKBIZ, UBTD1, PTGIR, SLC45A4, KLHL27

Study: PMID:26808549
